ABC-type glutathione S-conjugate transporter activity (GO:0015431)
Homo sapiens, miEAA, GO Annotations indirect mature

microRNAs (99):
- hsa-miR-16-5p
- hsa-miR-214-3p
- hsa-let-7b-5p
- hsa-miR-330-5p
- hsa-miR-3180-5p
- hsa-miR-1323
- hsa-miR-9-5p
- hsa-miR-3924
- hsa-miR-765
- hsa-miR-1291
- hsa-miR-7-1-3p
- hsa-miR-548o-3p
- hsa-miR-5698
- hsa-miR-6838-5p
- hsa-miR-192-5p
- hsa-miR-6081
- hsa-miR-124-3p
- hsa-miR-6769a-5p
- hsa-miR-199b-5p
- hsa-miR-541-3p
- hsa-miR-4525
- hsa-miR-98-5p
- hsa-miR-6764-3p
- hsa-miR-4447
- hsa-miR-615-3p
- hsa-miR-339-5p
- hsa-miR-183-5p
- hsa-miR-326
- hsa-miR-3619-5p
- hsa-miR-15a-5p
- hsa-miR-335-5p
- hsa-miR-8064
- hsa-miR-3941
- hsa-miR-8485
- hsa-miR-6825-5p
- hsa-miR-7853-5p
- hsa-miR-134-5p
- hsa-miR-761
- hsa-miR-300
- hsa-miR-6824-3p
- hsa-miR-329-3p
- hsa-miR-381-3p
- hsa-miR-7-5p
- hsa-miR-195-5p
- hsa-miR-625-5p
- hsa-miR-224-5p
- hsa-miR-4666a-3p
- hsa-miR-98-3p
- hsa-miR-654-5p
- hsa-miR-4531
- hsa-miR-4665-5p
- hsa-miR-6165
- hsa-miR-199a-5p
- hsa-miR-1275
- hsa-miR-520d-5p
- hsa-miR-4723-5p
- hsa-miR-145-5p
- hsa-miR-155-5p
- hsa-miR-497-5p
- hsa-miR-490-3p
- hsa-miR-3191-5p
- hsa-miR-4472
- hsa-miR-5195-3p
- hsa-miR-6769b-5p
- hsa-miR-4299
- hsa-miR-7106-5p
- hsa-miR-5582-3p
- hsa-miR-524-5p
- hsa-miR-345-5p
- hsa-miR-324-5p
- hsa-miR-105-5p
- hsa-miR-361-3p
- hsa-miR-125b-5p
- hsa-miR-1825
- hsa-miR-4456
- hsa-miR-6870-5p
- hsa-miR-4773
- hsa-miR-1277-5p
- hsa-miR-5010-5p
- hsa-miR-603
- hsa-miR-15b-5p
- hsa-miR-7978
- hsa-miR-1-3p
- hsa-let-7b-3p
- hsa-miR-362-3p
- hsa-miR-424-5p
- hsa-miR-548q
- hsa-miR-518c-5p
- hsa-miR-23b-3p
- hsa-let-7a-3p
- hsa-miR-197-3p
- hsa-miR-7111-5p
- hsa-miR-5703
- hsa-miR-4739
- hsa-miR-4516
- hsa-miR-92a-2-5p
- hsa-miR-7-2-3p
- hsa-miR-4434
- hsa-let-7f-1-3p
